Organism: Homo sapiens
Source: Enrichr library Rummagene kinases
Set type: gene sets mined from supplementary tables of open-access papers
Resource: https://rummagene.com/

Genes (48):
FOXF2, DNAJC4, TRIQK, MAB21L2, CAMK2D, FOXF1, BLTP1, MS4A8, NEMF, FAM161B, CD74, TMIGD1, MYO1C, WDR7, MYOF, AMY1C, TMEM54, TCF21, CTSG, PHYKPL, NKTR, AMY2A, CRACR2A, RGMA, CDC50B,
AMY1B, SYTL4, TSPAN7, EYA3, TMEM43, RBBP4, AP4B1, PGM5, PAPSS2, RABGAP1L, CRYZL1, SCARA5, SLCO2A1, TSPAN13, NSG1, AMY1A, GLTP, PLD1, HNF1B, CCDC14, AMY2B, FAM162A, ACAD10

Gene set: PMC4060771-170289.f1.pdf-416-RNASEL RNASEL
Study: PMC4060771
